Organism: Homo sapiens
Source: Enrichr library Rummagene transcription factors
Set type: gene sets mined from supplementary tables of open-access papers
Resource: https://rummagene.com/

Genes (174):
ACAD10, ADGRA2, AFF3, AGT, ARHGAP36, ASCL1, ATRNL1, BHLHE40, C7, CABCOCO1, CAMK1G, CASP4, CASP5, CBR3, CCDC142, CCKAR, CDKL4, CDKN1C, CFI, CHGB, CHMP2B, CPED1, CRHR1, CRLF1, CRYL1,
DCLRE1A, DDIT3, DKK2, DLK1, DTX3L, DUS2, DYRK4, EBF3, EDN3, EDNRA, EFNB2, ELOVL4, EPAS1, ERP27, FAABTP, FAM171A1, FAR2, FGFR1OP2, FLVCR2, FRMD6, GFRA1, GPBAR1, GPC3, GPC4, GPR176,
GPR22, HAS2, HDX, HK1, HMGCR, IFITM2, IFITM3, IGDCC3, IGF2, IGFBP5, IGSF11, IL20RB, INSRR, IRF2, ITM2A, ITSN2, KCNJ2, KIF26B, KLHL28, LAMA1, LAYN, LBH, LIMA1, LINC02210-CRHR1, LIPT1,
LSAMP, MACO1, MAN1C1, MAOA, MAPK9, MARCHF11, MFAP4, MGAT4C, MGLL, MRPL30, MVP, MYO10, NAP1L5, NDRG2, NECTIN3, NELL1, NEUROG2, NIPAL2, NOD1, NQO1, NRP1, NTRK2, NTS, OLFM3, OR5A1,
OR5AU1, OSBPL8, OSTF1, PCDH17, PI15, PLCXD3, PLEKHH1, PLPP4, PLPPR4, PLXNA2, PMP22, PPP2R2B, PROKR2, PRSS1, PRSS2, PRSS3, PRSS3P2, PTCHD4, PTGER2, PTPRR, RAP2C, REV3L, RGS17, RGS20, RIIAD1,
RMDN2, S100A16, SAMD9L, SCN2A, SEL1L3, SEMA3F, SERPINF1, SERPING1, SFRP1, SHD, SIX1, SLC29A4, SLC6A2, SLC8A3, SLC8B1, SPARCL1, SPART, SPATA2, SPATS2L, SPOPL, SQLE, SRPX, STARD9, STAT3, STK17B,
STXBP3, STXBP5, SUSD2, TBX2, TDRD3, TENT5A, TFPI2, TM4SF1, TMEM100, TMEM229A, TRAF3IP2, TRIM67, TSPAN11, TTC23, UTRN, VASH1, VCAM1, VEGFD, VIP, VSNL1, XYLT1, ZBTB10, ZDHHC2, ZNF644

Gene list: PMC9999213-mmc3.xlsx-DEGs CSc-DEA NB MSC CSc Vs NB CSc MSC
Study: PMC9999213
